Phenotype: Muscle fiber inclusion bodies
Species: Homo sapiens
Database: Human Phenotype Ontology gene annotations
Identifier: HP:0100299
Synonyms: Muscle fibre inclusion bodies
Parent terms: is a Abnormal muscle fiber morphology; is a Pathological inclusion body by anatomical location
Child terms with annotated genes: Muscle fiber granulofilamentous inclusion bodies (1); Sarcoplasmic bodies (1); Muscle fiber polyglucosan inclusion bodies (1); Muscle fiber calsequestrin 1-containing inclusion bodies (1); Muscle fiber cytoplasmatic inclusion bodies (35); Muscle fiber intranuclear inclusion bodies (1)

Genes with this phenotype in their diseases (5):
- CRYAB (crystallin alpha B): Alpha-B crystallin-related late-onset myopathy (ORPHA:399058, frequent)
- GYG1 (glycogenin 1): polyglucosan body myopathy type 2 (OMIM:616199, 7/7)
- GNE (glucosamine (UDP-N-acetyl)-2-epimerase/N-acetylmannosamine kinase): GNE myopathy (ORPHA:602, very frequent)
- HNRNPA1 (heterogeneous nuclear ribonucleoprotein A1): inclusion body myopathy with early-onset Paget disease with or without frontotemporal dementia 3 (OMIM:615424, 2/3); amyotrophic lateral sclerosis type 20 (OMIM:615426)
- MYH2 (myosin heavy chain 2): myopathy, proximal, and ophthalmoplegia (OMIM:605637)

Further genes annotated to more specific terms (38):
ACTA1, ADSS1, ALG14, ALG2, CASQ1, CFL2, COX11, DPAGT1, FHL1, FLNC, GFPT1, GMPPB, KBTBD13, KLHL40, KLHL41, KY, LMOD3, MB, MYH7, MYO18B, MYOT, MYPN, NDUFB3, NEB, NEFL,
ORAI1, PABPN1, PGAM2, PYROXD1, RFC4, RYR1, RYR3, SMPX, STIM1, TNNT1, TPM2, TPM3, UNC45B
